Organism: Homo sapiens
Source: Harmonizome dataset HMDB Metabolites of Enzymes
Set type: metabolite
Association: protein-metabolite associations by manual literature curation
Measurement: association by literature curation

Genes (108):
- ARHGEF28 (Rho guanine nucleotide exchange factor 28)
- PGS1 (phosphatidylglycerophosphate synthase 1)
- PLPP2 (phospholipid phosphatase 2)
- LIPG (lipase G, endothelial type)
- RASGRP1 (RAS guanyl releasing protein 1)
- ROCK1 (Rho associated coiled-coil containing protein kinase 1)
- UNC13C (unc-13 homolog C)
- ARHGEF2 (Rho/Rac guanine nucleotide exchange factor 2)
- PLPP1 (phospholipid phosphatase 1)
- VAV3 (vav guanine nucleotide exchange factor 3)
- PNLIPRP1 (pancreatic lipase related protein 1)
- PLCD4 (phospholipase C delta 4)
- PRKCI (protein kinase C iota)
- CDS2 (CDP-diacylglycerol synthase 2)
- RAPGEF2 (Rap guanine nucleotide exchange factor 2)
- UNC13B (unc-13 homolog B)
- LIPE (lipase E, hormone sensitive type)
- BRAF (B-Raf proto-oncogene, serine/threonine kinase)
- TRPC6 (transient receptor potential cation channel subfamily C member 6)
- PRKD3 (protein kinase D3)
- SGMS1 (sphingomyelin synthase 1)
- CEL (carboxyl ester lipase)
- PRKCH (protein kinase C eta)
- PRKCG (protein kinase C gamma)
- CDS1 (CDP-diacylglycerol synthase 1)
- DGKD (diacylglycerol kinase delta)
- LIPC (lipase C, hepatic type)
- PRKCE (protein kinase C epsilon)
- PNLIPRP3 (pancreatic lipase related protein 3)
- PLCB4 (phospholipase C beta 4)
- UNC13A (unc-13 homolog A)
- CDC42BPB (CDC42 binding protein kinase beta)
- MOGAT1 (monoacylglycerol O-acyltransferase 1)
- RASSF1 (Ras association domain family member 1)
- TRPC3 (transient receptor potential cation channel subfamily C member 3)
- PRKCQ (protein kinase C theta)
- ARAF (A-Raf proto-oncogene, serine/threonine kinase)
- PLCB2 (phospholipase C beta 2)
- PLCD1 (phospholipase C delta 1)
- AGK (acylglycerol kinase)
- PNPLA4 (patatin like domain 4, phospholipase and triacylglycerol lipase)
- DGKQ (diacylglycerol kinase theta)
- TNS2 (tensin 2)
- DGKK (diacylglycerol kinase kappa)
- KSR1 (kinase suppressor of ras 1)
- PNLIP (pancreatic lipase)
- RAF1 (Raf-1 proto-oncogene, serine/threonine kinase)
- PRKCB (protein kinase C beta)
- PLEKHM3 (pleckstrin homology domain containing M3)
- RASGRP2 (RAS guanyl releasing protein 2)
- PRKCD (protein kinase C delta)
- AWAT1 (acyl-CoA wax alcohol acyltransferase 1)
- PNPLA2 (patatin like domain 2, triacylglycerol lipase)
- KSR2 (kinase suppressor of ras 2)
- PLCD3 (phospholipase C delta 3)
- SLC27A1 (solute carrier family 27 member 1)
- GAL3ST1 (galactose-3-O-sulfotransferase 1)
- PNPLA3 (patatin like domain 3, 1-acylglycerol-3-phosphate O-acyltransferase)
- DGAT2L6 (diacylglycerol O-acyltransferase 2 like 6)
- DGKE (diacylglycerol kinase epsilon)
- PLCB3 (phospholipase C beta 3)
- DGKH (diacylglycerol kinase eta)
- DGKA (diacylglycerol kinase alpha)
- LIPF (lipase F, gastric type)
- CDC42BPA (CDC42 binding protein kinase alpha)
- STAC3 (SH3 and cysteine rich domain 3)
- CDC42BPG (CDC42 binding protein kinase gamma)
- PRKD1 (protein kinase D1)
- DEF8 (differentially expressed in FDCP 8 homolog)
- CDIPT (CDP-diacylglycerol--inositol 3-phosphatidyltransferase)
- PLPP3 (phospholipid phosphatase 3)
- CHPT1 (choline phosphotransferase 1)
- MOGAT2 (monoacylglycerol O-acyltransferase 2)
- PNLIPRP2 (pancreatic lipase related protein 2 (gene/pseudogene))
- DAGLA (diacylglycerol lipase alpha)
- ARHGAP29 (Rho GTPase activating protein 29)
- ARHGAP45 (Rho GTPase activating protein 45)
- DAGLB (diacylglycerol lipase beta)
- SGMS2 (sphingomyelin synthase 2)
- AWAT2 (acyl-CoA wax alcohol acyltransferase 2)
- PRKCZ (protein kinase C zeta)
- DGKB (diacylglycerol kinase beta)
- CIT (citron rho-interacting serine/threonine kinase)
- PLCH2 (phospholipase C eta 2)
- VAV2 (vav guanine nucleotide exchange factor 2)
- DGKI (diacylglycerol kinase iota)
- TRPC7 (transient receptor potential cation channel subfamily C member 7)
- RASGRP4 (RAS guanyl releasing protein 4)
- MOGAT3 (monoacylglycerol O-acyltransferase 3)
- PRKD2 (protein kinase D2)
- PLEKHM1 (pleckstrin homology and RUN domain containing M1)
- DGKG (diacylglycerol kinase gamma)
- MYO9B (myosin IXB)
- PCYT1A (phosphate cytidylyltransferase 1A, choline)
- PRKCA (protein kinase C alpha)
- PLCG2 (phospholipase C gamma 2)
- PLCE1 (phospholipase C epsilon 1)
- LPL (lipoprotein lipase)
- PLCB1 (phospholipase C beta 1)
- DGAT1 (diacylglycerol O-acyltransferase 1)
- PLCG1 (phospholipase C gamma 1)
- GMIP (GEM interacting protein)
- ROCK2 (Rho associated coiled-coil containing protein kinase 2)
- PLCZ1 (phospholipase C zeta 1)
- PLCH1 (phospholipase C eta 1)
- AKAP13 (A-kinase anchoring protein 13)
- DGAT2 (diacylglycerol O-acyltransferase 2)
- PITPNM1 (phosphatidylinositol transfer protein membrane associated 1)

Set: DG(20:1n9/0:0/22:5n3)
Link: http://www.hmdb.ca/metabolites/HMDB56232
